# Proteolysis proteasome: ubiquitin domain

Organism: Caenorhabditis elegans
Source: WormCat

Genes (4):
- tag-353 (Ubiquitin-like domain-containing protein)
- B0303.4 (transmembrane and ubiquitin-like domain-containing family 1 protein)
- ubql-1 (Ubiquilin)
- ubq-2 (Ubiquitin)
